# reticulophagy

Organism: Caenorhabditis elegans
Source: Gene Ontology annotations
Aspect: biological process
Evidence codes: IBA biological aspect of ancestor

The selective autohagy process in which parts of the endoplasmic reticulum are loaded into autophagosomes, delivered to the vacuole, and degraded in response to changing cellular conditions.

Genes annotated directly: involved in, IBA (10):
atg-2, atg-9, epg-7, T07F12.4, T24H7.9, ufc-1, ufl-1, ufm-1, unc-51, Y105C5A.24

Identifier: GO:0061709
Synonyms: autophagy of the endoplasmic reticulum; autophagy of the ER; endoplasmic reticulum autophagy; ER autophagy; ER-phagy
Parent terms: is a macroautophagy
